Relations of Homo sapiens AP1AR in MSigDB transcription factor motif sets, through Pathway Commons

AP1AR has its expression controlled by LEF1; MEIS1; NF1.